Organism: Schizosaccharomyces pombe
Source: Gene Ontology annotations
Aspect: biological process
Evidence codes: IEA electronic annotation; ISM sequence model

Genes annotated directly (1):
- SPOM_SPCC1672.11C (P-type ATPase P5 type): involved in, ISM

Genes annotated directly: involved in, IEA (4):
hmt1, SPOM_SPAC3A12.06C, SPOM_SPAC2G11.09, SPOM_SPBC1652.02

Further genes annotated to more specific terms (112):
ccc2, atp7, str3, pkd2, gdt1, cox9, zrt1, zhf1, mrs2, pma2, nic1, qcr7, SPOM_SPAC2F3.18C, frp1, vma5, ght8, qcr10, vma6, vma1, trp1322, msy1, tim11, cox7, SPOM_SPAC24H6.13, vma11,
gdt2, pmr1, mnr2, zrg17, atp20, cch1, cta3, cob1, atp1, mam301, cox5, zip3, pmc1, rsn1, vma2, osr2, vma16, mme1, SPOM_SPAC15A10.06, ctr6, cox4, vma4, yam8, vma9, kha1,
vcx1, SPOM_SPBC1703.13C, nhe1, trk1, trk2, fio1, atm1, vht1, vma13, vma10, atp4, cox12, atp8, SPOM_SPAC977.14C, atp2, SPOM_SPBC27B12.12C, ght6, sod22, atp9, mmt1, SPOM_SPAC4G8.08, vma3, cox13, ght3, cis4,
vma7, meu29, pdt1, vph1, pma1, sst1, ght5, SPOM_SPAC23H3.12C, ght1, ght2, cox6, cox1, rip1, mrs3, qcr6, cox8, ctr5, cox2, pcl1, mfc1, fip1, SPOM_SPAC1B3.15C, ctr4, SPOM_SPCC18.02, qcr2,
vma8, fet4, abc3, vhc1, msy2, cox3, ght4, atp18, bxi1, cyt1, atp6, zip2

GO term: monoatomic cation transmembrane transport
The process in which a monoatomic cation is transported across a membrane. Monatomic cations (also called simple cations) are positively charged ions consisting of exactly one atom.
Identifier: GO:0098655
Parent terms: is a monoatomic cation transport; is a monoatomic ion transmembrane transport
Child terms with annotated genes: iron ion transmembrane transport (10); copper ion transmembrane transport (7); nickel cation transmembrane transport (1); sodium ion transmembrane transport (4); cadmium ion transmembrane transport (1); calcium ion transmembrane transport (16); manganese ion transmembrane transport (5); zinc ion transmembrane transport (7); potassium ion transmembrane transport (9); proton transmembrane transport (65); magnesium ion transmembrane transport (5)
